Set: C2BBE1
Species: Homo sapiens
Database: Harmonizome dataset CCLE Cell Line Gene Mutation Profiles
Description: The C2BBe1 (brush border expressing) cell line was cloned in 1988 from the Caco-2 cell line by limiting dilution. (BRENDA Tissue and Enzyme Source Ontology, BTO_0005156)
Set type: cell line
Association: gene-cell line associations by mutation of gene in cell line
Measurement: gene mutation by hybrid capture sequencing

Genes (79):
ALPK2, IL17RD, STYK1, ILK, CDC42BPA, RPGRIP1, PCDH15, NOS3, ABCC4, CEP43, RECQL4, CACNB2, AKAP9, RPS6KA5, PDGFRA, RCBTB2, SRMS, GRAMD1B, EP300, PGGT1B, RPS6KL1, PGR, PDE4DIP, KMT2C, MTOR,
AKAP12, NFIA, TSSK1B, CTNNB1, EPHA7, GATA2, SMG1, HIF1A, NUP214, CDK11B, LRP1B, GUCY2C, CLTCL1, ETV1, SMAD4, TRPS1, NR1H2, PIK3C2G, EIF4E, AAK1, MAML3, MAPKAPK3, STK31, ABCC3, PIK3C2B,
MAP3K1, TGS1, VDR, CNTN6, TMEM123, VEGFC, HSP90B1, NSD2, DACH1, ADAM17, NEK3, NCAM1, ERG, ADAM28, CIT, GRIA3, KLK7, PPP1R3A, DST, APC, ERBB3, ITPR2, ROS1, CAMK2A, MAF,
HERC2, TP53, TTN, DDX10
